18714397-TableW1
Homo sapiens, Harmonizome dataset GeneSigDB Published Gene Signatures

Study: PMID:18714397
Link: http://genesigdb.org/genesigdb/signaturedetail.jsp?signatureId=18714397-TableW1
Set type: PubMedID
Association: gene-PubMedID associations by PubMedID of publication reporting gene signature
Measurement: association by data aggregation

Genes (62):
ANTXR1, ARHGAP6, BGN, BMP2K, BOC, CAMK2G, CAST, CD93, CDKN2B, CLK4, CLU, CNTN3, COL6A3, CPEB4, CRACDL, CST6, ECM2, EDIL3, EFNA5, EPB41L4A, FOXP1, GABARAPL3, GASK1B, GIMAP6, GNG11,
HTRA1, IGIP, KIT, LHFPL6, LIMCH1, LIX1, MAF, MAL, MAP3K3, MDFIC, MEIS2, MINK1, MIRLET7I, MS4A7, MX1, NEAT1, NID1, NR3C1, NXN, P4HA2, PATJ, PHLDB2, PIK3R1, PLSCR1, PLXNA1,
RGS5, RNASEL, SCARA3, SFXN1, SPARCL1, SPATS2L, SULF2, TBC1D8B, TLE4, TUBD1, ZBTB21, ZEB1
